Severe Combined Immunodeficiency
Homo sapiens, DisGeNET, curated associations

UMLS: C0085110
Class: Disease or Syndrome

Associated genes (20):
- JAK3 (Janus kinase 3): score 0.70; CTD, GENOMICS_ENGLAND; 2 papers
- PRKDC (protein kinase, DNA-activated, catalytic subunit): score 0.70; GENOMICS_ENGLAND; 1 papers
- RAG1 (recombination activating 1): score 0.70; GENOMICS_ENGLAND; 0 papers
- CD3E (CD3 epsilon subunit of T-cell receptor complex): score 0.62; CLINGEN, CTD, GENOMICS_ENGLAND; 6 papers
- ZAP70 (zeta chain of T cell receptor associated protein kinase 70): score 0.60; CTD, GENOMICS_ENGLAND; 2 papers
- CD3D (CD3 delta subunit of T-cell receptor complex): score 0.54; CTD, GENOMICS_ENGLAND; 1 papers
- ADA (adenosine deaminase): score 0.50; GENOMICS_ENGLAND; 1 papers
- IL2RG (interleukin 2 receptor subunit gamma): score 0.50; GENOMICS_ENGLAND; 0 papers
- IL7R (interleukin 7 receptor): score 0.50; GENOMICS_ENGLAND; 0 papers
- LIG4 (DNA ligase 4): score 0.50; GENOMICS_ENGLAND; 1 papers
- RAG2 (recombination activating 2): score 0.50; GENOMICS_ENGLAND; 0 papers
- DCLRE1C (DNA cross-link repair 1C): score 0.50; GENOMICS_ENGLAND; 0 papers
- PTPRC (protein tyrosine phosphatase receptor type C): score 0.47; GENOMICS_ENGLAND; 1 papers
- AK2 (adenylate kinase 2): score 0.40; CTD; 2 papers
- CD247 (CD247 molecule): score 0.40; GENOMICS_ENGLAND; 1 papers
- CORO1A (coronin 1A): score 0.34; GENOMICS_ENGLAND; 1 papers
- IL21R (interleukin 21 receptor): score 0.31; GENOMICS_ENGLAND; 1 papers
- TBX1 (T-box transcription factor 1): score 0.30; GENOMICS_ENGLAND; 1 papers
- TCN2 (transcobalamin 2): score 0.30; GENOMICS_ENGLAND; 1 papers
- TFRC (transferrin receptor): score 0.30; CTD; 1 papers
